ABarpaap
Caenorhabditis elegans, WormBase anatomy annotations

embryonic cell

Identifier: WBbt:0006517
Parent terms: is a embryonic cell

Genes expressed here (5):
- egl-18 (Putative transcription factor egl-18): WBPaper00004833
- elt-6 (Transcription factor elt-6): WBPaper00004833
- ceh-37 (Homeobox domain-containing protein;Homeobox protein ceh-37): WBPaper00046864
- hcp-3 (Histone H3-like centromeric protein hcp-3): uncertain, WBPaper00005281
- hlh-2 (Helix-loop-helix protein hlh-2): WBPaper00002826

Genes expressed here: WBPaper00040986 (24):
aptf-4, attf-2, B0310.2, C25D7.10, ceh-32, eef-1A.1, egl-27, F16B12.6, fkh-4, hmg-1.2, lin-13, lsy-27, mep-1, mml-1, nhr-25, sdc-2, sdz-38, skr-8, swsn-7, tbx-11, tbx-37, tbx-9, tlp-1, ZK185.1
